Organism: Candida albicans SC5314
Source: Gene Ontology annotations
Aspect: cellular component
Evidence codes: IBA biological aspect of ancestor

Genes annotated directly: part of, IBA (5):
PRE2, PRE3, PRE4, PUP1, PRE1

GO term: proteasome core complex, beta-subunit complex
The proteasome core subcomplex that constitutes the two inner rings of the proteasome core complex. An example of this component is found in Mus musculus.
Identifier: GO:0019774
Parent terms: is a protein-containing complex; part of intracellular anatomical structure; part of proteasome core complex
